Organism: Drosophila melanogaster
Source: Alliance of Genome Resources disease annotations
Evidence codes: IEA electronic annotation

Associated genes (4):
- CatB (Catalase B): marker via orthology, IEA based on CAT (Hsa)
- Cat (Catalase): marker via orthology, IEA based on CAT (Hsa)
- Tl (Toll): implicated via orthology, IEA based on TLR4 (Hsa)
- Tehao (tehao): implicated via orthology, IEA based on TLR4 (Hsa)

Disease: tympanosclerosis
The formation of dense connective tissue in the TYMPANIC MEMBRANE that does not necessarily cause or lead to loss of hearing.
Identifier: DOID:1214
Synonyms: intratympanic tympanosclerosis; myringoscleroses; myringosclerosis; tympanic calcification; tympanoscleroses
Parent terms: is a auditory system disease; is a tympanic membrane disease
